# GOBP_CYTOTOXIC_T_CELL_DEGRANULATION

Organism: Homo sapiens
Source: MSigDB 2026.2.Hs, GO biological process

cytotoxic T cell degranulation

Members (7):
CEACAM1 FCGR2B NCKAP1L SNAP23 STX11 STXBP2 VAMP8

Exact source: GO:0043316
